Organism: Homo sapiens
Source: Enrichr library BioPlex 2017
Set type: proteins that physically interact with the named protein or belong to its complex
Resource: http://bioplex.hms.harvard.edu/

Genes (77):
- RPL36 (ribosomal protein L36)
- RPL32 (ribosomal protein L32)
- RPL30 (ribosomal protein L30)
- FGF8 (fibroblast growth factor 8)
- SURF6 (surfeit 6)
- THAP7 (THAP domain containing 7)
- DGCR8 (DGCR8 microprocessor complex subunit)
- EBNA1BP2 (EBNA1 binding protein 2)
- RBM28 (RNA binding motif protein 28)
- PDGFB (platelet derived growth factor subunit B)
- RPL7L1 (ribosomal protein L7 like 1)
- RPL8 (ribosomal protein L8)
- RPL15 (ribosomal protein L15)
- RPL3 (ribosomal protein L3)
- RPL27 (ribosomal protein L27)
- ZC3H3 (zinc finger CCCH-type containing 3)
- PRDM5 (PR/SET domain 5)
- NOL12 (nucleolar protein 12)
- RPL14 (ribosomal protein L14)
- GPATCH4 (G-patch domain containing 4 (gene/pseudogene))
- RBM4 (RNA binding motif protein 4)
- RPL18A (ribosomal protein L18a)
- DDX31 (DEAD-box helicase 31)
- RPL13 (ribosomal protein L13)
- MAGEB10 (MAGE family member B10)
- CPNE4 (copine 4)
- BRIX1 (biogenesis of ribosomes BRX1)
- SRP68 (signal recognition particle 68)
- H1-6 (H1.6 linker histone, cluster member)
- PRR11 (proline rich 11)
- RPS3A (ribosomal protein S3A)
- RPL7A (ribosomal protein L7a)
- RSL1D1 (ribosomal L1 domain containing 1)
- RRP8 (ribosomal RNA processing 8)
- GTPBP4 (GTP binding protein 4)
- H1-4 (H1.4 linker histone, cluster member)
- MACROH2A2 (macroH2A.2 histone)
- ILF2 (interleukin enhancer binding factor 2)
- H1-1 (H1.1 linker histone, cluster member)
- ZC3HAV1 (zinc finger CCCH-type containing, antiviral 1)
- RPS6 (ribosomal protein S6)
- PPAN (peter pan homolog)
- RPL13A (ribosomal protein L13a)
- KNOP1 (lysine rich nucleolar protein 1)
- ZNF71 (zinc finger protein 71)
- WDR46 (WD repeat domain 46)
- CTCF (CCCTC-binding factor)
- RPL28 (ribosomal protein L28)
- NPM1 (nucleophosmin 1)
- NOP53 (NOP53 ribosome biogenesis factor)
- MYBBP1A (MYB binding protein 1a)
- RBM34 (RNA binding motif protein 34)
- RPL12 (ribosomal protein L12)
- TENT4B (terminal nucleotidyltransferase 4B)
- RPS8 (ribosomal protein S8)
- STAU1 (staufen double-stranded RNA binding protein 1)
- RPL35A (ribosomal protein L35a)
- ZFP62 (ZFP62 zinc finger protein)
- ZNF2 (zinc finger protein 2)
- RPL10A (ribosomal protein L10a)
- NIFK (nucleolar protein interacting with the FHA domain of MKI67)
- RPL26L1 (ribosomal protein L26 like 1)
- RPL23A (ribosomal protein L23a)
- RRP9 (ribosomal RNA processing 9, U3 small nucleolar RNA binding protein)
- RPL4 (ribosomal protein L4)
- DKC1 (dyskerin pseudouridine synthase 1)
- CNBP (CCHC-type zinc finger nucleic acid binding protein)
- RPS14 (ribosomal protein S14)
- RPL18 (ribosomal protein L18)
- RRS1 (regulator of ribosome synthesis 1)
- RPL37A (ribosomal protein L37a)
- MAK16 (MAK16 homolog)
- FTSJ3 (FtsJ RNA 2'-O-methyltransferase 3)
- ZCCHC7 (zinc finger CCHC-type containing 7)
- NOP2 (NOP2 nucleolar protein)
- RPL5 (ribosomal protein L5)
- ZBTB24 (zinc finger and BTB domain containing 24)

Gene list: KIAA0020
